# SREBF2 (sterol regulatory element binding transcription factor 2) (part 1 of 4)

Organism: Homo sapiens
Source: TFLink, small- and large-scale evidence

Targets (11050):
PBX2, NGLY1, LMTK2, EZH2, CD163, ULBP2, RAD51, ANKRD28, UQCC4, ATP6V1G1, EPS15L1, RGMA, MRM3, SBNO2, ZNF112, SIAH1, MOB3C, NEIL2, CALHM3, A3GALT2, C1orf74, TMEM208, CELA2B, FBXO44, DTWD1,
MRPL18, FCGR2A, RPRD1B, GDAP1, LEPROT, EIF3B, PLXND1, ZNF20, GTF2E2, TBC1D32, WARS2, ZNF526, P4HA2, EIF2AK4, TTC4, PSMD1, ZBTB7C, HSDL2, LCN15, JAG1, PSMF1, PLPP2, RABEP1, C11orf65, STAG3,
EIF4G3, IL1B, TYW3, BACH2, SKI, MT-CYB, SKIC8, G2E3, MREG, LRCOL1, SLC66A3, PRRG4, BORCS5, LY9, CCL3L1, ANGEL2, BEX5, ATAD2B, GAD1, TRAPPC11, PLEKHA5, RAD54L, ANKHD1-EIF4EBP3, CREBL2, CEACAM5,
RGS1, CYP24A1, FOXK2, NMRK1, TRIM13, PSME3, POGK, PRP4K, CANX, GPSM3, ZNF638, CDK17, RAB11A, VAV3, FUZ, ARHGAP5, TMEM135, MRPS24, TRAPPC9, RGP1, ALDH4A1, RASD1, GRPEL1, DCUN1D4, SOWAHC,
SLC2A1, HINT3, MAP3K21, RRP36, LCMT1, ATF7IP2, TRIM38, WARS1, DNA2, SEL1L3, AHCY, PLD6, IL1R2, TTC39A, KATNA1, ABHD14A-ACY1, ARMC6, COPS3, METTL2A, ZNF557, TMEM259, SLC16A5, TCN2, FAM185A, PYGO2,
METTL9, TYW1B, FBXL5, SNX15, REPS2, FUCA1, GK5, SH3BP2, PTPN4, TEX2, RFX1, SLC36A1, MAP4K4, SORBS3, GORASP2, ZNF574, SLC16A13, TRERF1, U2AF1, PCYT1A, UBLCP1, TH, ACVR2B, OTUD7A, NKAIN4,
AKIRIN1, CALHM1, EFCAB6, FOXJ2, ARRB2, POLR3H, MCM8, MAPKAPK3, HEXIM1, ZNF527, TMEM201, UBE3D, CPNE5, TCTN2, GIGYF2, HSBP1, SPMIP8, NSMAF, DUS2, TRIM26, KIF20A, PIP5K1B, CFAP184, CASP9, CD40,
MRPL15, HSPA6, MAP3K5, G3BP2, GNPTG, MMRN2, RAB11FIP2, EMC3, DNAH1, CAPZA2, CRTC1, ZNF823, ZNF785, SMC3, SMTN, KAT6A, MYO1G, PEX14, PDE4A, FNDC3A, RNF130, RNF121, RNF14, DDX51, SEMA6A,
TLR1, IST1, UBL4A, GMPS, ZNF669, SMARCA5, UGP2, SMOC1, TRIM69, FAM3C, COMMD8, OVOL3, SAPCD2, INTS10, TTC3, GAS2, TAF1D, ZNF180, ZKSCAN8, BET1L, DCXR, DLAT, HLA-C, CLEC4E, JMJD7,
U2AF2, HOXC5, TMEM59L, JRK, AKAP1, NUP54, PHKA2, DMKN, ICA1, PRELID1, PAXBP1, PPWD1, SLC48A1, MTMR10, SLC66A1, EHHADH, RAP2C, HOXA5, TLN1, SNX29, MKRN2OS, ME1, ESR2, NR3C2, TMA7,
MTFR1L, FOXRED2, BUD23, PPP2R2A, ESYT1, GSTM4, PHAF1, HSPA2, CDC40, RAPSN, RNF145, THYN1, FANK1, SMIM26, HEXD, ITFG1, ATG16L2, PPIA, KBTBD6, NDUFA2, MYG1, MAPK11, MLLT1, TJP2, IMP4,
PANK4, SRRD, TINAGL1, FBXO31, DAD1, WDR17, TRIM41, ZC3H15, PICK1, SHC4, MFHAS1, MEF2C, SAP30, AMPD2, EIF5, PDHX, PRDM11, USP24, RWDD2A, RPS10-NUDT3, SOX7, SYCE3, TUBGCP6, ZBED11, L3MBTL2,
GPRIN3, FAF2, PIDD1, RPS10, CD68, BTG3, ACOD1, TTC21A, RFK, TBK1, HES7, CREB3, BRD9, KLF2, FAM217B, DDX10, KYAT1, TRIM68, SLC25A1, TPP1, ZNF365, SHFL, LENG8, CENPH, ZMYM2,
YTHDC2, PCTP, CAMK2D, RPA1, TTC39C, GPT2, WDPCP, INSR, NBPF1, HMBOX1, DECR2, ZNF585B, SPINT2, IQCE, ZNF419, PSMD4, ZNF250, FBXO25, EIF2B3, CCL4, NUDT16L1, PLEKHA6, MAN1B1, PRPF6, AMZ2,
DCTPP1, NARF, B3GNT2, NLE1, ARHGAP22, FADD, ZC3H18, ING4, CDS2, MLXIPL, TAPBP, C19orf81, AHNAK, NLRX1, SSC4D, SGK1, CCDC122, P4HTM, HIGD2B, SMARCAL1, RTRAF, SMIM29, THRAP3, MOB4, PNISR,
C9orf85, PXDC1, COMMD3-BMI1, CASP7, MKLN1, PNN, PHTF1, GPATCH4, ARRDC1, EEF2K, IFT140, TADA1, HOXA9, ZNF2, NEK8, SLC1A5, NFYC, RPL7L1, GIMAP5, CCDC86, RALA, TMX2, AHCYL1, TMEM176A, CHRNA5,
CUL3, URB1, MFAP3, STAT2, SNAPC2, BCL10, TAF1C, SERPINB1, HOMER3, ABCC3, DDT, LYST, TMEM267, WEE1, SLC22A15, SENP3-EIF4A1, RBL1, CD244, ZNF558, ATP8A1, CAMK2G, ARID1B, SLC25A42, MYO1B, SDR39U1,
USPL1, ANKS1A, TREML4, PXT1, ZNF784, AK4, AGAP2, PYROXD1, CREB3L1, LIPH, TP53, RHOD, ZNF438, AK9, TCN1, STAP2, PRCC, NDUFAF8, ZNF697, AP1M1, METAP1D, ELP5, PTGES3L, PSMB9, LIX1L,
COL12A1, GEM, ZSCAN30, TSPAN5, OAS1, DELE1, PDCD5, CRCP, ZNF514, CTNNB1, NINL, PGRMC2, CCDC9B, GNB1, ELOA, ZDHHC5, SRGAP2, IL17RC, GNB5, FLCN, TINF2, NFATC3, PRPF38B, INPP5J, AMER1,
CCDC77, OSCAR, KICS2, PHPT1, CALD1, ADCK5, NLRP2, GOT1, TMCO6, DYNLT1, OTOP2, GRXCR2, NBAS, MGA, PHF20L1, IPO4, MRPL28, SHLD3, SEC16A, S100A4, PDE1B, PIGO, ADCY7, PTPN1, MAST3,
ATXN3, IRF7, METAP2, NPBWR2, ZBTB45, NEUROG3, TRIP10, LIPT1, MXD3, VAMP3, PDK3, ZNF644, STAR, SPIN2B, HIKESHI, ZSCAN29, CTSK, EIF3J, ZNF780B, BRF1, SLC12A6, ZNF174, EIF2S2, ARL2-SNX15, CRTC2,
SLC16A6, PRPF4, NABP2, TRIP13, ERGIC3, FIRRM, TMEM37, HROB, FOXJ1, SLC4A7, ERP29, COL9A2, TMEM105, SEPTIN11, RARS2, ZNF189, OPHN1, EFR3B, FBXO15, ENKD1, ACKR2, USP42, BOP1, BUB1B, NPHP4,
TCAF1, DDIT4, LUZP1, INPP5F, BAZ2A, MT-CO2, IAH1, CDCP1, ZFAND6, NBPF12, FBXO7, SEPSECS, SON, TPMT, ARHGAP11A, DYRK1A, BCAS3, POLR3C, ZNF169, ELP6, P2RY11, ERCC2, TNS2, H2AC25, WDR20,
STOML2, PPP4R2, NOL11, DNAJB4, TMEM18, RALBP1, LENG1, CH25H, TOMM70, PRUNE1, INPP4A, STK10, GFUS, FTO, SYN1, ZNF605, PRDX2, STIP1, DDX19B, ZNF132, FAM219A, ZNF586, FAM187A, DUSP7, ACAP2,
IZUMO4, MTMR14, ENC1, DGKZ, MAPKAPK5, SESN1, LRRC3, UTP6, ALCAM, NMRK2, MAVS, CHMP1A, ZNF844, CEP44, ICE1, GATAD2B, ZNF57, GPD1, TRPT1, PDE12, FBXO42, ZNF528, PEX2, TMC6, FBXO45,
IL17RA, UBIAD1, H2AC20, PPP1R11, ZNF140, VAMP2, SEMA3B, MRPL24, TMEM41B, OSBPL5, URM1, BANF1, LAMC1, ISYNA1, RTL6, CLDN7, KCTD6, HDAC4, GLUD1, RASSF5, RHOT2, NDUFS3, ZNF506, AK7, NIT2,
DDX49, FBXL17, HPS6, SRP54, ZBTB37, ANKRD40, SLC49A3, KANK3, METTL13, WDFY1, SEPHS2, TANGO6, ZNF880, ZNF345, MFSD6L, SLFN12, CEP128, THG1L, KMT5C, DCLRE1B, ITLN1, SCCPDH, REV3L, ANKUB1, GRK3,
ZBED6, PDGFA, ALG6, PRSS27, CD19, SUGCT, POLRMT, CEP131, SPI1, NSUN5, NAA50, SLC9B1, ELFN2, ABHD2, LSM14A, MSANTD3, TPRG1L, DIMT1, FMN1, CLTCL1, FKBP10, LARS1, IRF8, TMEM115, BBS4,
ZNF425, RPRD1A, ANKRD13C, UNC13B, SLC9B2, SLC25A23, WNT2B, ARHGEF6, GFER, LETMD1, POLR3K, TGFBR1, CRADD, GNG2, ETFDH, RPS9, MEIOB, EXOG, RELL1, ZNF654, TNFAIP2, RTCB, PET100, PPCDC, FAM234A,
GRB2, TENT5C, DUSP18, PC, CAND1, FERMT3, ATF6, PSMC1, MARCHF7, NTHL1, NAA25, MRPL34, LMAN2, SLIRP, USP38, STX8, EEPD1, ZNF329, CNOT4, MTFR2, ADAM8, FEM1A, CCT5, FCAR, BORCS7,
MSL3, ANXA6, CDKAL1, GLIPR1L2, TLCD1, DCAF7, NSD2, ZBED8L, NDUFAF6, CCDC74A, CDA, ECHS1, TIMM10B, CDC16, PREX1, KCNC3, ZW10, MT-ND1, MRPL40, TM9SF3, R3HCC1L, RNF183, EZH1, SRSF4, RAD52,
ARB2A, COQ8A, SYNM, WDR45, HEMK1, PITPNM1, PPAN, RBM12, VAT1, PRKAB2, GNAT1, SLC7A6, SNRPD3, POLL, DNAJC19, SHBG, ZC3H3, NCOA6, SPTBN1, TESMIN, ZFP41, MALSU1, PRKN, METTL3, FIZ1,
NAA80, SCAP, ITGB4, MYL12B, STAG2, HS2ST1, ITSN1, PCBP3, STK17B, GPN3, KCNJ2, BLOC1S3, UFSP2, ASPSCR1, WDR38, TRMT112, TENT4B, MIEF1, TASL, OXNAD1, DPP8, ZSWIM9, RRM2, PTPN22, DLC1,
ULK3, SWSAP1, ZNF737, SNRNP25, TSC1, JPT2, PDE7A, ZSCAN9, ZNF347, GRIN2C, IGSF8, DLX3, SNW1, CDC123, GM2A, TMEM9B, NUP98, KLHL27, SMARCA2, KEAP1, AFG1L, AP3S2, CA11, CABLES2, ZNF219,
NBPF3, TOR3A, CLCN5, ABCD2, NCF4, MYO1F, POLR2B, MAP1A, IP6K2, RGL2, ANAPC7, C9orf40, ZBTB48, ELOVL6, IDH3B, PPP1R13B, DCSTAMP, RPP25L, INKA2, RAB17, TFG, AKAP8, ZWILCH, DAGLA, ZNF625,
TMEM86B, FAM184A, TGM2, FFAR4, ANKRD31, CEP63, TRMT2A, GBF1, TRIQK, TSPAN32, ALG11, AP1G2, TREM1, LRP2BP, ADK, IRF5, REXO4, RSPH14, TMEM86A, TIPRL, TLR6, COA6, CKAP5, CLIC1, NOL12,
SLC9A3, KBTBD4, SYK, CFAP92, ACTG1, TRIB1, SEC23A, TEAD3, STAC3, IL19, MTCP1, NFATC2IP, MFN1, IQGAP1, STX2, CSTF2T, CENATAC, AMFR, LANCL1, MTMR12, PCNA, CACNA1F, PTOV1, YIPF2, RBAK,
RTN4R, RASGEF1B, NUDT3, USP1, IKBIP, SCG5, TRMT61B, SETMAR, MARVELD1, PPT2, LSM2, DUSP1, CENPV, VMP1, SSH1, CREG1, SLC51B, DBF4, NOP9, NDUFS6, PPIL1, DIXDC1, KDM5D, RALGAPA2, PCED1B,
TGFA, CEP83, VPS13C, FEN1, LDLRAD4, ALPK2, PRKCB, LAMB3, NIBAN2, IP6K1, CCNH, UXS1, RIN2, KLHL30, CD59, CD4, POLM, PSMC4, PHF5A, UVRAG, DGCR6L, RPL7A, TMEM203, SCFD2, FBXL18,
CYTH1, SPAG1, PTPDC1, PPP1R7, BCKDHB, REEP6, ETV4, OPLAH, CEBPG, CAMSAP1, GSTO1, TMEM63A, ARHGAP15, PEX26, VCL, ANKLE2, RAB33A, MICALL1, PLSCR3, NANOS1, SF3B1, ZNF432, PLPP5, OSTM1, RPS26,
VRK1, FIP1L1, YWHAQ, TRIM47, ZNF66, ARL2BP, LRRC75B, SUN1, SSH3, GDF15, OGFRL1, TRIM7, MKNK1, FGF9, HERC4, PPP2R5A, DCUN1D3, RNF213, KRR1, PEAK1, ECH1, SAP130, ARHGAP4, UQCC6, ZNF253,
CWC15, ID2, C1orf232, PIGW, SEC22B, ZDHHC20, DNAJB12, PLCB2, CPM, COX10, XPO7, RNASEK, SLC66A2, CFAP96, VPS52, TMEM39B, TAS1R1, C11orf71, CNTRL, SSBP1, EDDM3A, DDX17, ISCU, PREPL, TMED5,
QPCTL, ABHD4, LSM8, ZNF444, SF3A1, HFM1, HNRNPM, OST4, EEF1AKMT4-ECE2, HMGCR, HEY2, PKMYT1, PEDS1, DNAJB6, COPS9, RHOT1, HAMP, GBA2, TGM5, ATAT1, DAAM1, ZBTB35, ZFP90, NEMF, PABPC4,
SERPING1, PACS2, LTBP4, GLB1L, CNOT12, LDHAL6B, EMC4, TMEM120B, SRD5A1, TBX2, MBD4, CETP, UBE3C, BLTP2, TRAF3IP2, SLAMF8, DTX2, PDRG1, TMEM101, MYO15B, CD72, CRELD2, SMAD1, FLT3LG, PNPLA1,
ENTPD1, ABLIM2, TUBA1A, RPL22L1, ZNF518A, MAP2K1, LANCL3, RPUSD2, PARD6A, THAP2, ZFP91, UCN2, SERINC4, ZNF607, C7orf25, MTUS2, RIMS3, NANP, TMEM147, GPATCH2L, NXT2, PPP2R1A, METRN, MISO1, BCL2L2,
CARD9, ANO7, TOMM34, ATP6V1D, SPX, TTC16, RDH14, POLR1A, PKP2, RNF7, GFM1, MYO5A, ZNF575, NME4, AKAP17A, TTPAL, MSRB3, ZFAT, VKORC1, EFCC1, SLC26A11, HERC5, NGRN, CAPS2, PRRC2A,
RUSF1, ARL14EPL, TPM4, MDH2, IQCN, KTI12, RFWD3, PALLD, LAS1L, POLR2H, RANBP10, DYNC1LI1, RNF223, IFT22, TRANK1, OXR1, PCMT1, SLC35H1, IRS2, RANGAP1, EXOSC1, VRK2, B3GNT9, AP4M1, CAPRIN2,
ARMH3, HPS4, FOXP4, PSEN2, RINL, SLC4A1AP, NAGS, CFAP410, SUB1, DOCK9, IL6, PPCS, SORBS1, DPY19L3, GIPC1, DEFB118, BDH2, CD151, LPAR6, TLCD3B, PINX1, RNF40, NBEAL2, MAPKBP1, HSPA13,
GOLGA1, SEC14L2, ATAD2, LARP4B, FASTKD4, TRMT2B, ENTPD8, TRAIP, RUNX1, MICAL3, SHF, LRIG3, SUPT5H, GKAP1, ACP3, ETS2, TNIP1, PCBP1, ZBTB1, CDT1, SGMS1, IMPDH2, CHST11, CRELD1, ANKS3,
NPC1, RAB3IL1, ANP32B, KIF2A, MTHFR, RHOH, NME6, NKD2, SGO1, HSD11B2, RPS14, ZNF469, NFYA, PBLD, LY6D, TPD52L2, SLC25A38, POGLUT1, FOXN3, ATP5MC2, SPN, SRRT, PPFIBP1, TEAD2, PANO1,
SEC23B, RIOX2, IBA57, GTPBP8, CNOT11, CBY3, SWAP70, GNA13, TADA2B, PIGL, RBM33, THSD8, NRBP1, MS4A6A, DAPK3, VPS26B, DGKG, SDE2, NEK10, SMC6, PIGQ, CHST1, NUP133, POLR2D, SMPDL3A,
NIPAL3, DYNLT3, CDC6, TRNAU1AP, WDR5B, ZFP36L2, TANGO2, WDR41, PROZ, UBXN2B, NFE2L1, ZSCAN26, C1QTNF4, DERL1, ABCB10, PEA15, SLC16A1, ARMC5, CTBP2, CNNM3, IQCB1, VSIG10L, ZSCAN18, SLC27A6, C11orf98,
OXLD1, SOX15, ANKIB1, CHCHD4, COG1, UBE2J1, TFE3, COASY, SEC24C, SLC2A4RG, AP4S1, RUVBL1, STX7, CDC42EP4, KCNN4, MAPRE2, COPS6, PON2, TMED7, HAUS7, ACSL4, WAPL, CCNK, NOL3, TFIP11,
UQCC2, NAIF1, SLC25A25, ZHX3, GLCCI1, PLCXD1, GYPC, SUMO3, SEMA4C, SLC2A3, ANO8, THUMPD3, TARBP1, VBP1, SIGLEC15, RBKS, SLC16A3, PSMA5, H2BC18, SLC25A19, MIER2, PCK2, TRAPPC13, RPL13, C1orf162,
UBR3, IPMK, DNLZ, SEMA4B, CENPA, WBP2NL, CIAO2A, RARRES1, S100A10, PRPF18, BPI, SELENOV, RAB28, STRN3, ZWINT, DAP3, GATA3, PDCD10, NLRP7, NUP210, HOMEZ, TSPAN14, PLXNA1, PAMR1, TAF13,
ABHD13, ANGPTL4, AREG, SLC25A12, PEX11B, PTK2, ZNF165, SLFN5, AP1S3, PCED1A, SLFN11, UBE2T, CENPT, OTOA, ESPN, HEATR4, HDAC1, ETAA1, CDKN2C, WDR24, RPL18A, SBF2, TNIP3, ARSG, RAD51C,
LYNX1, PITPNM2, UQCRQ, STXBP5, SH3RF3, FOXP2, EMILIN2, TRAF1, FAM13A, LLGL1, ASF1A, AP1S2, ASAP2, TMEM183A, GTPBP1, RPLP0, BAG4, IFITM3, LOXL3, ACADSB, MACO1, SMIM10L2B, GPC2, GCC2, C17orf75,
GPR132, PDZK1IP1, CNIH4, FAM114A1, IPCEF1, CHUK, NCK1, KDM5C, RTEL1, SDF2L1, AMZ1, GTF3C1, SULT2B1, CHST3, TMEM134, SEMA3G, THUMPD1, MATCAP1, TALDO1, CXCL5, MIS18A, ADA2, CD2BP2, DNAI7, TTLL5,
MCM5, SEMA3C, HMBS, EPC2, XRRA1, EFCAB12, TCF24, SLC35E2B, C14orf119, BRAF, COX20, TXN, CLCN3, ARID3A, WDR77, ZFYVE1, ALS2, RAB1B, UBXN6, TES, SPIN1, MFSD1, ING1, ADAMTSL4, RAB18,
TBC1D10A, ECE1, CXCL2, BUD31, MSRB2, PRKAA1, ABAT, RPS19, DKK1, TMEM222, GLRX, SSNA1, SRP68, LASP1, RHCE, UTP3, BEX4, PITPNA, SMG6, LEPR, MGST3, DIS3L2, RAB30, KLF16, ZNF511,
SIPA1, ATAD5, ZNF888, VRTN, TPX2, CIMAP1B, TAF1B, SIRAL2, ERLIN1, ITLN2, TRAPPC2B, SH2D3C, MPP2, RTP4, OPA3, B3GNT5, PIGX, SCAND1, GOT2, TCF4, C1QBP, NQO1, IMP3, AASDHPPT, GDPD3,
IKZF1, FAM221B, L2HGDH, SLC30A3, RNF32, SAMHD1, PFN4, BAK1, IL4I1, FCSK, TMEM59, NCBP2, CD226, MBLAC1, NUDT14, HPSE, DAND5, INTS3, CDCA4, SYNJ1, TTYH3, IKZF5, ZNF879, MVP, FAM120B,
P2RY6, NUCB2, RCL1, CAB39L, STIM1, PROSER1, GID8, TAF4B, CDC50A, POLE, BLTP3A, RANBP9, CHST12, SRBD1, FAM53B, NAPA, TCAF2C, MORF4L1, RAB3C, MYDGF, DDX46, TCF19, FBRSL1, ARAP2, PHLDB3,
AK1, C19orf25, GTF3C6, MICALL2, CUL7, PARK7, IL32, FAM86C1P, CCDC18, FRMD8, KATNAL1, KATNAL2, ATP11B, CCDC107, PEX3, LGALS8, FBXW2, MON1B, SLC33A1, SLC25A3, JUP, AIM2, EPM2AIP1, COX8A, SNX16,
DDX23, HILPDA, PTPN9, ZC3H11A, ZNF428, SPSB3, RPS29, PKM, ZSCAN32, PTPN11, CATSPERG, LIMD1, MGRN1, BCL2L12, ASAP3, ASB6, FARS2, IFFO2, ELP3, CGB7, CERT1, BST2, DAO, MIEF2, SYNGR4,
TMEM71, LCNL1, MRPL36, RND1, TXN2, PLEKHG3, IFFO1, TRMO, PDE4B, VAMP4, MAST4, TXNDC17, KIAA1586, TXNRD3, B2M, CLIP2, ASXL1, MED4, TOMM22, TLE4, LONRF1, FAM168A, METTL21A, CFL2, ZNF485,
FIGNL1, WIZ, SNX14, ZNG1E, NSL1, ZNF821, LAIR1, KCTD18, LMF2, NFKBID, KLRK1, ACER3, EP400P1, ADGRD1, UPF2, DGLUCY, C1orf21, FSTL3, MAPK8IP2, ARPP19, KRT80, NRL, FUT8, DNAI1, ST3GAL5,
GPR176, DEXI, FBXO11, CLUL1, POMT1, FUT7, MYD88, ZNF263, RNASEH2A, PROSER3, KDELR3, CDIPT, FAM86B2, TKT, LDB1, RIOK2, EXO5, ADAM17, RPL19, EHD4, MINK1, HYOU1, TCF3, CITED2, TEX264,
GLS, EMP1, NDUFA6, ZNF689, ZNF600, PAK1IP1, TNRC18, PRSS22, FAM161A, XRN2, TRIR, SH2B2, JUND, CLIP1, TIPE1, SCD, KIF13B, SPSB2, NDUFA3, RAPH1, ARPC1A, SLC60A1, RAB4A, CHI3L1, DYNC2H1,
ROPN1L, MYLIP, OSCP1, HPX, TLK1, ZBED1, SDF2, PRRT2, ZNF687, EMG1, MFGE8, SRGAP2C, AVL9, VPS13A, HMGN5, SFR1, NKRF, DCLRE1A, TP53I13, HM13, SCYL3, DEAF1, NOTCH1, HDAC9, DDX18,
ITPRIP, UBAC1, IFITM10, PTGES2, F2RL1, ATF5, TFF2, SOD1, SZRD1, CRYZ, MRPL14, SPATA31G1, ZNF215, BECN1, MYL5, RIOK1, RPL22, SKA2, P2RX6, SAMD10, RBSN, FOXP1, AAGAB, SRA1, IL6R,
KIAA0930, TMEM120A, SMIM8, SMPD4, OGA, MTURN, NUDT2, MPI, TCIRG1, MTFR1, RHBDF2, BARD1, TOMM40L, SIK3, REXO1, GINM1, FTSJ1, UBXN11, WHAMM, RITA1, SLIT2, ZIM2, PPIG, DHRS11, WDR54,
ELP2, RPL36AL, TMEM170B, DDA1, BRPF3, DOK3, NADSYN1, SEC22C, KIF3B, GBP1, CTH, THAP9, BMPR1A, SNRPD1, TBC1D14, BFSP1, PPIF, HDHD3, HELZ, ZNF696, ZNF846, RPLP1, POC1A, MRTFA, PGAM2,
CEP295, CFB, RIBC1, TYSND1, CD46, CDC37L1, FAM227A, VCF1, UBL5, USF2, ANKEF1, FBH1, SUCO, PUM2, NUB1, ZNF202, GNPAT, CAPZA1, PELP1, CFAP91, FKBP1A, SCO2, LNP1, CASP6, XXYLT1,
YIPF5, SRSF11, VPS18, SLC35F2, FHL1, PARP2, EPB41L3, NBN, CACNA2D3, CINP, TSPO, UBXN7, EIF2AK2, SLC38A9, GEMIN5, ORC1, SCAF11, MICAL2, PLEKHA8, ANAPC13, ZC3H13, BRCC3, ZMYND12, PEAK3, SYT5,
TSNAX-DISC1, MCPH1, UPF3A, CEP135, ARL14EP, EFNB2, USP46, MIGA2, ZGLP1, SNAP47, FDPS, BRWD3, ISG20L2, ATP6V0A1, ARFGAP3, GMNN, PRR12, CHRNB1, ATP5PO, SLC27A5, LHPP, ENG, UBA3, MYL4, ISOC2,
IL23A, NKAPD1, KIFC3, PTPRA, CRIP2, KLF3, INTS2, USB1, LCAT, AKR1A1, PSD, CHIC2, ELP4, ATG7, ZNF35, PCNX3, SAXO5, RAB10, TPR, SARNP, SLC20A1, LOC102724594, GOLGA4, SMURF1, CCNQ,
NAP1L1, SMS, KIF20B, IRF9, EGR2, FBXO38, ZBED5, TRDMT1, LPCAT3, HNRNPLL, GALT, EFHB, NT5DC2, CYP1B1, CARD8, POGLUT2, RSF1, RASSF3, MRPS23, PSMC6, MT-ATP6, DNM3, KAT8, CYB561A3, SNX8,
WIPF2, NDUFA11, DAP, EPM2A, TAX1BP3, RFXAP, FGFR4, TP53INP1, CCNC, NFKBIZ, GARIN5A, COXFA4L2, LGALS12, ZCCHC24, SLC38A7, ZNHIT1, CASP10, BUD13, ZNF583, RPL26L1, TMEM72, EIF3L, BCL9, CDHR3, BBS10,
TYRO3, PPA1, PLEKHG4, SSU72, CENPP, KCNQ4, IVNS1ABP, FBN1, TAF12, ZMYND15, ATF3, FAM50A, LSS, KHSRP, SNED1, RDH12, FOSL2, ANGPTL6, USP4, STYXL1, CPEB2, CARD19, TGFBR3L, AHI1, HSPA1L,
COA8, LTN1, ISCA1, MECOM, LRRC74A, EDC4, ZNF251, VPS13B, ZNF320, PJA2, TOR2A, FKBP7, SRCAP, SRGAP3, GGNBP2, CEPT1, ALKBH2, TRPS1, MEX3C, PARVG, MTERF1, TAX1BP1, AFMID, PRDM12, CYP20A1,
ENKUR, CSNK1G3, NAP1L4, TESK1, TRAF7, RNLS, RPS6KA2, VIPR1, DNAI3, ELL, TTI2, DNAJC25-GNG10, ZNF627, CDC42BPG, CASTOR1, EDA, TPT1, IQGAP2, ERF, DDIT3, MSANTD4, BIRC6, STX1B, UBE2D4, TMEM63C,
TMTC4, GIT2, PABIR2, ZNF490, SLC25A13, CD300LB, NUDT6, TCTN1, KLHL35, WDFY2, SNAPIN, MBTD1, POLR3E, CHCHD1, EXOSC2, CBLN3, TMEM161A, NR1H3, CCT4, SND1, PNRC2, SRXN1, SFXN3, RCAN1, MAMDC4,
AKR1E2, PFKFB3, LDHD, RAB22A, FBXL14, CD48, ZMPSTE24, TMPO, RANBP2, NFE2, FMO5, PLA2G15, GPATCH2, ILKAP, PCLO, RWDD3, ULBP1, NDUFAF2, DENND4B, UPF1, TIPIN, POU2F1, CAVIN1, FMR1, ARNT,
PTDSS1, CLCN2, VKORC1L1, DTX3L, GLS2, SELENOW, AZI2, CAGE1, PROCR, ANKRD10, ZNF581, STX11, JADE2, CAPNS1, DENND2D, VNN3P, UBXN4, DIO1, PPIL6, ZNF510, AKAP8L, FAM229B, TMEM260, RNF157, ZFAND5,
MIF, BCOR, BIN3, UBE2V2, ZNF772, SH2D6, ADAM15, ELL3, VPS16, TGFB1, C2orf81, POLD4, CFAP43, SPIRE2, ZBTB21, MCL1, LYPD3, CENPL, PAFAH2, ZUP1, GDF5, SYAP1, SRPRB, ZNF569, CD99,
NPC2, B3GALT6, PURG, SNRNP70, AKAP9, TOM1L2, FBXO36, CPS1, TRAK1, NPIPB2, RALGDS, CCRL2, MAP2K2, C17orf107, LMLN, PEX13, VPS35L, CTDSPL, MED14, SGTA, PSMB3, CDC42SE2, ZNF555, GART, RNF31,
MCM2, RUVBL2, RAD17, SLC1A4, NUTF2, STAT6, ACLY, TRIM58, MED6, OSTC, SURF2, RNF19B, ZNF562, ZBTB24, NOP10, RGS12, TMT1A, PSRC1, STIMATE, NUDT7, CXADR, ROBO3, LGALS9, CHMP1B, MMADHC,
STAU1, TGIF1, NSMCE4A, EEF1E1, KIF16B, PLEKHG4B, AGFG2, ATF2, TSHZ3, SNAPC4, CTSF, ERO1A, KAT2A, GNPNAT1, RBMS1, NAV2, GRK2, SIGLEC9, KCNH4, TP53I11, GUCA2A, PAFAH1B1, ERICH6, RO60, PELI1,
AGBL5, DLL4, SHPK, MBIP, NGEF, ATP5PD, ATP6AP1L, RTN4, AMH, GJC2, DEGS1, SPRED3, RPS28, JOSD2, HEY1, CHCHD10, CISH, SPATA17, HOMER2, EIF6, INTS11, C17orf58, ADGRL1, CRYM, LYPLAL1,
RMP64, ACP6, MELTF, FPR3, ZZZ3, ZNF225, CCAR2, FAAP100, LEPROTL1, PGM2, IK, EIF2AK1, AARSD1, NADK2, PGBD3, SVIP, STRN, NSMF, PIEZO1, POLR1G, COQ6, RPS3, ABI1, MYNN, NOB1,
CSNK1E, ZNF276, ENO3, SLC75A1, TSC22D4, NARS1, MNS1, ZNF503, PPAT, GOLPH3, CEP57, LHX5, KIFC1, ZNF408, NLRP14, ITPRID2, CREB1, NAF1, ARL13B, RTF1, IQUB, NUTM1, MCRIP1, EP300, FAM110A,
MEMO1, RUMY4, TATDN1, OAZ1, RBBP7, NUS1, OXCT1, DNAJC25, SEC13, TAF1, SLC39A6, FBXO17, CCNF, NLRP12, NEIL3, NCOA4, GRK4, UNC13A, PNKP, PIM1, HAL, TMX4, C17orf67, HEXA, GCSH,
PSMG4, MYH10, TRAF6, APPBP2, NDUFAF1, KIF2C, TJP1, ACOT2, ZNF841, C8orf76, UMAD1, JMJD8, AFG3L2, ZNF668, MKKS, MYLK3, FBXO48, PTPN6, FAM131C, ZNF443, CCDC69, INCA1, FRG1, CEP164, ZIC5,
PGM3, ZYG11B, TPI1, SDHAF2, ID4, PMF1, SLC2A14, PSMD7, WDR89, RPGRIP1L, MCM3, ITGB1BP1, FAM131A, GBA1, ABCC1, NTAN1, RIC8B, SMAD3, RSRC1, RNPC3, EIF5A, SARAF, STK40, PPP1R37, NHLRC3,
MAK16, CCT3, SEPTIN6, CAMP, DTNB, IRF2, DNASE1L2, SPACA5, C18orf54, LEMD2, ERC1, IMMP1L, IFT52, NEK6, RNPS1, MBNL1, ABHD1, ZNF576, PEX11A, IDH1, RMND1, CLSPN, ZNF592, SAMM50, MSH6,
LDLRAP1, EXOC5, MDP1, TBC1D23, DHX8, CYTH2, PTGDS, NEDD9, ZSWIM7, ENGASE, PPIP5K2, MARCHF8, GADD45A, EIF4G2, MTG2, DCTN1, FAM227B, CKAP2, CKS1B, RBFOX2, BHLHE40, ZNF101, FDFT1, CDC20, HTT,
PEX6, UPK3BL1, MED30, SKAP2, LCA5, NDUFB11, PIH1D2, RASIP1, PLEKHH3, POLD1, HES6, SUPT4H1, CLEC4G, DMAP1, SLC39A14, PRSS33, RASSF2, SIRT5, DYNC2I2, ZDHHC7, ZNF580, NAA20, SLC52A2, EVI5L, BAG1,
PRH1, ZNF473, MOB3A, RPA3, RPS6KB2, TENT4A, EED, ARPC2, ALG10, LRP6, PAX6, MBD5, RNF24, CSTF1, TIMM44, SPOCK2, NCBP1, CPNE1, INAFM1, VSIG10, ZNF790, EVL, EMC7, KANSL3, PGM2L1,
S100A6, FAHD2A, PIK3R1, CBX7, HIF1A, SLC30A6, PCYT1B, GMPPB, PER3, ZNF398, RSPRY1, PDIA6, CFAP57, SIAH2, CCND1, MIB2, ABT1, NEO1, UQCR11, DCP1A, SGO2, SLX4IP, C8orf33, MCAT, ZNF143,
CEP43, NEK1, DCAF8, MACROD1, POLR2C, LILRA4, KCTD7, FKBP2, SLC22A11, GNG12, KIAA0586, SH2B1, RNF224, CTSD, ARAP3, DPF2, ZSCAN22, MRPS15, CLTA, C3orf86P, RIC1, PACRG, PPP1R3C, LZTS3, MTM1,
POM121, KLHDC1, GPR180, BIN1, PPP1R18, MPHOSPH10, AMPD3, TTC7B, RERE, HMMR, DDX39B, RFC1, TNFRSF14, LPAR5, ING5, TP53I3, DMWD, SPATA4, ZNF549, NCLN, OSBPL2, PLD1, METTL14, MBNL2, TIMM22,
PLRG1, TEKT3, ZNF589, NPPA, CDK8, ST7, LDLRAD1, TNFSF9, ARHGEF10L, SCYL2, TYMP, RLIM, NCAPH, DDB1, ACBD3, GLIPR2, USP20, CSTF3, YPEL4, TXNRD1, R3HCC1, GGT1, SUPT7L, RPL17, TCAIM,
ALDH9A1, CBFA2T3, EIF2S3, ZNF34, USP33, DPM3, ANKRD26, ERCC6L, FNBP4, MT-ATP8, E2F1, VPS8, SMNDC1, TOP1, TRIM27, NRXN3, FZD7, RPL39, SULT6B1, LETM2, C10orf55, TBC1D31, TASP1, FBXL12, POLR2E,
GBE1, ACP2, ADGRE5, SEL1L, TFCP2, GPHRA, RHOB, C9orf78, EAF2, MAN1C1, HRAS, DNAAF19, LRRC23, EIF3H, RARG, SCML4, AKNA, CGAS, CUX1, NUCB1, WWC2, TUBA1C, SNTB1, MRPS11, SLC2A5,
PLA2G2C, PTGS2, PPP3R1, TWNK, PAFAH1B3, LRRIQ3, PTAR1, DNTTIP2, FCMR, ZNF681, ZNF837, EDEM3, MRC1, TEN1, STT3A, WFS1, WNT3, XPO4, GSTP1, PLAUR, CPTP, LTBR, PCBP4, EPAS1, HDGFL2,
KLF11, PRPF8, OSMR, RWDD2B, KBTBD7, ATP6V0D2, DHRS1, ANKRD13B, MRPS26, MAPK13, UTP25, TIAM1, TMEM192, DNAJB2, ATOSA, CPSF7, CAST, RNF19A, FBF1, SLC25A53, YRDC, DTD2, GOLGB1, BRWD1, FEZ1,
TPM2, DNAAF10, WDR93, DHX38, B4GALT4, GNAT2, TRAPPC2L, SAT1, PLPBP, PDE7B, MRPL46, MTFMT, USP5, KCNK5, TSPAN13, MMP11, RBM17, FOXH1, NOXO1, COX11, MAP3K12, R3HDM1, NUDC, SRP14, XPO1,
PEX11G, CLASP2, CLCF1, GABARAPL1, ODR4, RCOR1, CD276, DNASE1L1, CAPN2, MRPL11, PIERCE2, THAP6, SPATS2L, JPH1, LRRC28, TMEM220, ATP6V1F, OSBPL8, DOK4, C5orf22, ONECUT3, CALU, SCNM1, LACTB, NAPG,
NCF2, WRNIP1, DSTN, AP2M1, TOGARAM1, ACAP1, MTMR9, PAGR1, DNASE1L3, CORO6, RPP38, ZIC1, CD74, PPP2CA, SPATA20, ZNF493, NACA, ZNF431, RAP1GDS1, ADAM9, RMDN3, GSKIP, CCDC28A, NOS1AP, ABCA7,
BBIP1, ATF7, SNRPG, ZNF33B, FFAR2, SLC5A5, CDKN2D, ARL1, KLHL11, CBX1, RAB4B, KLHL25, NDFIP1, NUP58, ZNRF2, CLK4, ZGRF1, EPB41L2, SLC68A1, LYPLA2, CFAP20DC, DOCK4, LIPA, DEDD2, MAP3K6
